Phenotype: decreased cerebral infarct size
Species: Mus musculus
Database: Mouse Genome Informatics, Mammalian Phenotype annotations of single-gene genotypes
Description: decreased size of necrotic area of the cerebrum resulting from a sudden insufficiency of arterial or venous blood supply
Identifier: MP:0006058
Synonyms: reduced cerebral infarct size
Parent terms: is a decreased susceptibility to ischemic brain injury

Genes whose perturbation gives this phenotype (35):
- Il18 (interleukin 18): Il18<tm1Aki>/Il18<tm1Aki> PMID:12122053
- Mir326 (microRNA 326): Mir326<em1Qiuj>/Mir326<em1Qiuj> PMID:38909535
- C3 (complement component 3): C3<tm1Crr>/C3<tm1Crr> PMID:16778128
- Gpx3 (glutathione peroxidase 3): Gpx3<tm1Jlos>/Gpx3<tm1Jlos> PMID:21518981
- Tlr4 (toll-like receptor 4): Tlr4<Lps-d>/Tlr4<Lps-d> PMID:17188246
- Ptgs2 (prostaglandin-endoperoxide synthase 2): Ptgs2<tm1Unc>/Ptgs2<tm1Unc> PMID:11158633; Ptgs2<tm1Unc>/Ptgs2<+> PMID:11158633
- Pacc1 (proton activated chloride channel 1): Pacc1<em1.1Zzq>/Pacc1<em1.1Zzq> PMID:31023925
- F12 (coagulation factor XII (Hageman factor)): F12<tm1Pbfd>/F12<tm1Pbfd> PMID:16533887
- Plat (plasminogen activator, tissue): Plat<tm1Mlg>/Plat<tm1Mlg> PMID:10318667
- Serpinf2 (serine (or cysteine) peptidase inhibitor, clade F, member 2): Serpinf2<tm1Hrl>/Serpinf2<tm1Hrl> PMID:10318667
- Hsph1 (heat shock 105kDa/110kDa protein 1): Hsph1<tm1Kzn>/Hsph1<tm1Kzn> PMID:18658041
- Cd40 (CD40 antigen): Cd40<tm1Kik>/Cd40<tm1Kik> PMID:15795333
- Nbeal2 (neurobeachin-like 2): Nbeal2<tm1Lex>/Nbeal2<tm1Lex> PMID:23863626
- Herpud1 (homocysteine-inducible, endoplasmic reticulum stress-inducible, ubiquitin-like domain member 1): Herpud1<tm1Kame>/Herpud1<tm1Kame> PMID:22479592
- Tlr2 (toll-like receptor 2): Tlr2<tm1Aki>/Tlr2<tm1Aki> PMID:17548055; Tlr2<tm1Aki>/Tlr2<tm1Aki> PMID:17854911; Tlr2<tm1Kir>/Tlr2<tm1Kir> PMID:17693552
- Adora2a (adenosine A2a receptor): Adora2a<tm1Jfc>/Adora2a<tm1Jfc> PMID:10531422
- Dapk1 (death associated protein kinase 1): Dapk1<Gt(IST12766D5)Tigm>/Dapk1<Gt(IST12766D5)Tigm> PMID:20141836
- Stim2 (stromal interaction molecule 2): Stim2<tm1Beni>/Stim2<tm1Beni> PMID:19843959
- Pla2g4a (phospholipase A2, group IVA (cytosolic, calcium-dependent)): Pla2g4a<tm1Jvb>/Pla2g4a<tm1Jvb> PMID:9403693
- Cd40lg (CD40 ligand): Cd40lg<tm1Imx>/Y PMID:15795333
- Enoph1 (enolase-phosphatase 1): Enoph1<em1Zhgy>/Enoph1<em1Zhgy> PMID:37075968
- F11 (coagulation factor XI): F11<tm1Gjb>/F11<tm1Gjb> PMID:16533887
- Folh1 (folate hydrolase 1): Folh1<tm1Nle>/Folh1<tm1Nle> PMID:16190866
- Ppif (peptidylprolyl isomerase F (cyclophilin F)): Ppif<tm1.1Mmos>/Ppif<tm1.1Mmos> PMID:16103352; Ppif<tm1.1Mmos>/Ppif<+> PMID:16103352
- Nox4 (NADPH oxidase 4): Nox4<tm1.1Hwsc>/Nox4<tm1.1Hwsc> PMID:20877715
- Nos2 (nitric oxide synthase 2, inducible): Nos2<tm1Mrl>/Nos2<tm1Mrl> PMID:9364062
- Pld1 (phospholipase D1): Pld1<tm3Mafr>/Pld1<tm3Mafr> PMID:20051593
- Ucp2 (uncoupling protein 2 (mitochondrial, proton carrier)): Ucp2<tm1Rcq>/Ucp2<tm1Rcq> PMID:15147521
- Unc13d (unc-13 homolog D): Unc13d<tm1(KOMP)Vlcg>/Unc13d<tm1(KOMP)Vlcg> PMID:23659589
- Egr1 (early growth response 1): Egr1<tm1Jmi>/Egr1<tm1Jmi> PMID:18208539
- Itgam (integrin alpha M): Itgam<tm1Myd>/Itgam<tm1Myd> PMID:9880401
- Nos1 (nitric oxide synthase 1, neuronal): Nos1<tm1Plh>/Nos1<tm1Plh> PMID:7522345; Nos1<tm1Plh>/Nos1<tm1Plh> PMID:11062295
- Apoe (apolipoprotein E): Apoe<tm1Unc>/Apoe<tm1Unc> PMID:12105373
- Cx3cl1 (C-X3-C motif chemokine ligand 1): Cx3cl1<tm1Sgs>/Cx3cl1<tm1Sgs> PMID:11960641
- Olfm1 (olfactomedin 1): Olfm1<tm1.1Lex>/Olfm1<tm1.1Lex> PMID:17301160
